nuclear chromosome
Homo sapiens, Harmonizome dataset COMPARTMENTS Text-mining Protein Localization Evidence Scores

A chromosome found in the nucleus of a eukaryotic cell. (Gene Ontology, GO_0000228)

Set type: cellular component
Association: protein-cellular component associations from automated text-mining of biomedical literature
Measurement: association by text-mining

Genes (570):
RAD51, SYCP3, RPA2, TRIM21, CDC45, TINF2, MLH1, SPO11, TERF1, STN1, POT1, ATM, RPA1, PCNA, SYCP1, RFC4, RFC1, RFC3, RFC5, RFC2, CHEK1, RAD52, XPA, ATR, GINS4,
MSH4, RAD9A, ATRIP, MCM2, RAD17, MCM7, FUT3, SYCP2, CASK, DNA2, H2AX, WRN, TOPBP1, SMC1B, STAG3, FEN1, EXO1, SMC3, RPA3, HUS1, TOP1, PRKDC, MRE11, RAD50, TP53,
CTC1, TIPIN, DMC1, HFM1, RO60, H3-7, H3-3A, H3-3B, SETD2, HORMAD1, MSH5, WDHD1, SYCE2, RMI1, SYCE1, SSB, BRCA2, BRCA1, SMARCAL1, SNRNP70, LIG1, MUS81, RECQL, SLX4, PURB,
MSH2, GEN1, PRIM1, RPA4, HLA-DRB1, REC8, RECQL4, RAD21, CLSPN, MLH3, MND1, HDAC3, TERF2, TEX12, SPSB3, ERCC5, UBTF, ERCC4, STRA8, XPC, ERCC1, RMI2, H2AC20, H2AC18, H2AC19,
P3H4, DNTT, PLAT, TERT, H2AB2, HORMAD2, BLM, NOP10, NABP2, MACROH2A2, BOLL, HSPA4, MACROH2A1, DKC1, HDAC9, H2AC7, H2AJ, H2AC17, H2AC14, H2AC12, H2AC11, RAD18, H2AC4, H2AC8, H2AZ2,
H2AB1, XRCC6, MCM10, TENT4A, DMWD, FLVCR2, SPATA22, H2AZ1, SUDS3, NF1, CASP3, NHP2, PARP1, TRIP13, SP100, TIMELESS, HSPE1, HSPG2, CDC7, MCM8, HSPA2, TOP3A, RAD54B, AICDA, MEI1,
RNF212, TICAM2, UBR2, SSBP1, SMARCA4, SMARCA2, CDK2, RAD23B, DNAH8, RFWD3, EME1, PIF1, ACTR8, SRCAP, SMC1A, SETD1A, GTF2H4, NCOR1, SKIC8, POLL, H4C11, H4C9, H4C15, H4C3, H4C12,
H4C4, H4C5, H4C1, H4C8, H4C2, MCM4, H4C13, H4C6, H4C14, H4C16, DICER1, TNKS, BCAS2, GPR148, TEX11, SERTAD3, HELB, FETUB, DBF4, REV1, SSBP3, NUCLEOLIN, BRIP1, BAX, SALL4,
HNRNPA1, COIL, UNG, DOCK11, MMUT, SUMO1, FANCD2, SRSF2, PRM1, PPAN, AURKB, MCM5, ACD, CDT1, ZNF83, MGAM, CDC6, SAP30, TERF2IP, MRC1, POLH, TEX15, TEX19, ESPL1, PRPH,
UBE2B, USB1, DMRTB1, POLD1, RECQL5, RTEL1, REV3L, FBLL1, CD79A, SERPINA6, TRH, TICRR, HLTF, SLC39A4, INO80C, RPAIN, ZNF99, LIG4, ZNF106, FAM9A, FAM9B, HDAC1, CDK1, RAX, RNASE1,
DAZL, ITGA2, NBN, YY1, MSH3, HLA-DPB1, CENPB, CD4, SFR1, SWI5, TP53BP1, SLX4IP, H2BC9, H2BC18, H2BC26, H2BC5, RLIM, H2BC7, H2BC4, H2BC1, MCAT, BAZ2A, INCENP, KAT5, RUVBL2,
HLA-DQA1, H1-6, SMC6, HNRNPDL, YEATS4, RNF4, ATAD5, NCAM1, MDC1, C9orf78, POMC, FBN2, ZFP62, AGGF1, MAU2, HNRNPC, NABP1, ZNF354A, MDM2, SUV39H1, SYP, LIG3, PLG, FAM9C, SUCO,
SRY, GINS2, TTI1, UBE2V2, CASP9, CD5, TRIP6, ACTR3B, CBS, PRKN, PMS2, TAF9, BUB1B, MPG, ZNF827, INS, RNASEH1, RPAP1, CSN1S1, SLC39A2, AR, RAD51D, MTRF1, SINHCAF, FOS,
TMEM11, KCTD5, PHF12, PRDM9, CENPS, SBK1, SAP18, RNASEH2A, BCL2, TRIM61, HDAC4, SYCP2L, PLK1, MTBP, DBT, HSPBP1, SMC2, SOHLH2, EP400, CCNB1IP1, POLA1, OR13H1, DHH, SPAG11A, KLHL7,
CHCHD7, PSG8, ANXA5, MUTYH, GPI, LGALS4, SKA3, SUN1, ZKSCAN7, ATP5ME, SMC5, APEX1, ALB, OR10R2, CDKN1A, AIFM1, NKX1-1, ALKBH4, CBX1, CLEC3B, ZNF135, PLK2, G6PD, MNT, SPAG11B,
SOHLH1, MEIG1, NEIL1, CLOCK, MCM6, TG, TBL1XR1, BLOC1S4, WAPL, HMX3, SKA1, MIR223, POLB, POLI, AGA, TPSG1, SLC35B4, ANXA2, MFSD2A, LPP, HMGB1, RNASEH2B, NASP, CDK7, UBR1,
SIN3A, POLD3, SUB1, COPS2, ZSCAN4, RBFOX2, MYB, C4A, SUN3, PPP4C, CASP8, CDA, CDC25A, SAXO6, HDAC2, POLR1G, SPAG5, ALPG, BIRC5, ALPL, ALPP, NFRKB, SMARCA1, RRH, TSGA10,
PINX1, MAP2K5, TNF, SMG1, GPR132, BNC2, TTF1, CCNB1, ACP3, LDB1, HELQ, H1-3, XRCC3, ZNF77, PRL, WNT10A, CGGBP1, GDF9, USP1, TELO2, ECEL1, SATB2, SATB1, HNRNPU, PTER,
NUFIP1, S100A12, TECTA, CDK10, MCC, NOVA1, NIPBL, MTHFS, SPINK2, AURKC, PSMC3IP, DYRK1A, FMR1, PDS5B, CCNA1, DNMT3L, BIN3, CHRNB1, CPNE1, VAX1, JAKMIP1, SERPINB3, PDCD2, SELENOI, CCNC,
ZBTB14, PDCL2, SPACA1, ZNF501, ZNF569, ZNF763, ZNF629, KLK15, CDK11A, ZNF44, HSPA1L, BEGAIN, POLE, RAD54L, MIR203A, BCL6B, TRIT1, SST, NUF2, USP9Y, SKA2, SIX6, DIDO1, RAI1, MAP3K4,
F2, COX6A2, RPS6KA2, ZNF436, MNS1, HPRT1, NYX, GABRA1, LARGE2, KRTAP1-3, DNAAF10, CKS2, ACKR1, HELLS, OPLAH, TNFRSF11A, UNC5A, NEGR1, GHRH, ESCO2, RCN1, OGT, IGF2BP2, RDH5, POU5F1B,
KRTAP1-1, GLYAT, KNL1, HSPA1B, DDX21, SETX, PTGDR, CRYBA1, MFRP, SPIN1, MAGEA4, CTCF, STS, SLC50A1, SGO1, CYP26B1, H1-8, PPP6C, SLC2A4, PPP3CC, PAX6, PPP5C, PPP2CB, NEK2, MTRR,
GML, GABRB3, CLGN, NPM2, CASQ1, SPEG, ALDH1A2, CASQ2, SHBG, PPP3CB, PPEF1, UGCG, RPL30, PPP3CA, POU5F1, BAG6, PTDSS1, SON, PPP1CB, CACNA1F
